# Mycoplasma Infections

Organism: Homo sapiens
Source: Enrichr library DisGeNET
Set type: genes associated with a disease
Resource: https://www.disgenet.org

Genes (57):
- CENPV (centromere protein V)
- PTPN6 (protein tyrosine phosphatase non-receptor type 6)
- SGCG (sarcoglycan gamma)
- SFTPA2 (surfactant protein A2)
- CXCL8 (C-X-C motif chemokine ligand 8)
- CRLF3 (cytokine receptor like factor 3)
- CUX1 (cut like homeobox 1)
- CDH1 (cadherin 1)
- NOS2 (nitric oxide synthase 2)
- EEF1A1 (eukaryotic translation elongation factor 1 alpha 1)
- CASP3 (caspase 3)
- CCNH (cyclin H)
- IL4 (interleukin 4)
- CD8B (CD8 subunit beta)
- KRT5 (keratin 5)
- ANXA2 (annexin A2)
- CEL (carboxyl ester lipase)
- IL6 (interleukin 6)
- PLG (plasminogen)
- MCAM (melanoma cell adhesion molecule)
- MPP1 (MAGUK p55 scaffold protein 1)
- TLR2 (toll like receptor 2)
- UBXN2B (UBX domain protein 2B)
- ITGAX (integrin subunit alpha X)
- NUP37 (nucleoporin 37)
- IL1A (interleukin 1 alpha)
- TNFSF13B (TNF superfamily member 13b)
- LPA (lipoprotein(a))
- SMAD4 (SMAD family member 4)
- PTEN (phosphatase and tensin homolog)
- TNF (tumor necrosis factor)
- S100A6 (S100 calcium binding protein A6)
- NR0B2 (nuclear receptor subfamily 0 group B member 2)
- SLC27A5 (solute carrier family 27 member 5)
- RAB9A (RAB9A, member RAS oncogene family)
- HNRNPD (heterogeneous nuclear ribonucleoprotein D)
- IL18 (interleukin 18)
- EPCAM (epithelial cell adhesion molecule)
- CD14 (CD14 molecule)
- TP53 (tumor protein p53)
- GAPDH (glyceraldehyde-3-phosphate dehydrogenase)
- CDR3 (Cerebellar degeneration-related autoantigen-3)
- PARP9 (poly(ADP-ribose) polymerase family member 9)
- SART3 (spliceosome associated factor 3, U4/U6 recycling protein)
- NPCDR1
- IRF9 (interferon regulatory factor 9)
- IL1B (interleukin 1 beta)
- SARS1 (seryl-tRNA synthetase 1)
- ST13 (ST13 Hsp70 interacting protein)
- BMP2 (bone morphogenetic protein 2)
- MBL2 (mannose binding lectin 2)
- NLRP3 (NLR family pyrin domain containing 3)
- TLR4 (toll like receptor 4)
- BPIFA1 (BPI fold containing family A member 1)
- TLR1 (toll like receptor 1)
- CAST (calpastatin)
- SARS2 (seryl-tRNA synthetase 2, mitochondrial)
